GO term: Golgi inheritance
Species: Mus musculus
Database: Gene Ontology annotations
Description: The partitioning of Golgi apparatus between daughter cells at cell division.
Identifier: GO:0048313
Synonyms: Golgi apparatus inheritance; Golgi division; Golgi partitioning
Parent terms: is a Golgi organization; is a organelle inheritance
Child terms with annotated genes: Golgi disassembly (6); Golgi reassembly (5)
Aspect: biological process
Evidence codes: IEA electronic annotation; ISO sequence orthology

Genes annotated directly (1):
- Map2k1 (mitogen-activated protein kinase kinase 1): involved in, ISO; IEA

Further genes annotated to more specific terms (11):
Cdk1 Stk25 Gbf1 Ywhaz Vrk1 Pdcd10 Vcpip1 Stx5a Vps13b Plk3 Golga2
